# monocyte homeostasis (GO:0035702)

Organism: Mus musculus
Source: miEAA, GO Annotations indirect mature

microRNAs (12):
mmu-miR-3108-5p, mmu-miR-30b-5p, mmu-miR-129-5p, mmu-let-7b-5p, mmu-miR-384-5p, mmu-miR-30e-5p, mmu-miR-30d-5p, mmu-miR-33-5p, mmu-miR-30a-5p, mmu-miR-504-5p, mmu-miR-30c-5p, mmu-miR-122-5p
